# transforming growth factor beta complex

Organism: Canis lupus familiaris
Source: Gene Ontology annotations
Aspect: cellular component
Evidence codes: IEA electronic annotation

A protein complex acting as ligand of the transforming growth factor beta receptor complex, typically a homodimer of any of the TFGbeta isoforms. The precursor of TGFbeta proteins is cleaved into mature TGFbeta and the latency-associated peptide (LAP), which remains non-covalently linked to mature TGFbeta rendering it inactive. TGFbeta is activated by dimerization and dissociation of the LAP.

Genes annotated directly (2):
- LTBP3 (latent transforming growth factor beta binding protein 3): part of, IEA
- LTBP4 (latent transforming growth factor beta binding protein 4): part of, IEA

Identifier: GO:0099126
Synonyms: TGF-beta complex; TGF-beta dimer; TGFB complex; TGFB dimer; TGFbeta complex; TGFbeta dimer
Parent terms: is a extracellular protein-containing complex
